Organism: Homo sapiens
Source: ChIP-Atlas target genes
Method: ChIP-seq peaks within 1 kb of the transcription start site, averaged over public experiments; at most 1,000 genes are listed

Genes ranked by mean peak score (1000):
NPAS4 COA1 XKR7 IQSEC3 ZNF233 MTRNR2L2 FCGR2A MTRNR2L8 MDC1 GLRA1 NIP7 COG8 WDR35 RAB37 HTR5A CPLX2 INSM2 CELSR3 RRP8 ILK SNAP25 CNOT12 L1CAM BARHL1 SSRP1
TXNL4B DHX38 ZNF572 CHGB METAP1 ATL2 FAM47E-STBD1 FAM47E SYBU MED23 IPO4 UBFD1 EARS2 MTIF2 MAPK8IP2 GIPR STAT3 TIGD2 EPHA10 RABGGTA PEX3 ADAT2 CCDC88A LHFPL5 RPS7
NUF2 USPL1 HMGB1 IRF9 CDK5RAP1 GDAP1L1 HPCA ACTR6 PLEKHM3 MRPL44 PPP2R5A NEURL2 CTSA TMEM242 NME1-NME2 NME1 INTS12 GSTCD AAR2 ERCC1 METTL9 GTF3C3 UCHL5 RO60 KANSL3
DDX1 MTF2 SCAND1 OPA1 AURKAIP1 TIGD1 EIF4E2 DTD2 STMN3 TACO1 ZSCAN16 DCAF10 WDR74 NDUFAF5 ESF1 SST PRMT5 SLC39A3 PCK1 FAM227B DTWD1 TBPL1 SULT2A1 RANBP3 VWC2L
WDR36 SCFD1 TEFM CDIP1 DDX18 RPL27 ABCC6 TINF2 STX18 KATNA1 MOB4 KDM1A POLR3E NHLRC1 SNRPB DPY19L4 SNRPB2 CWC25 ZCCHC4 SLC45A4 SLC7A6OS PRMT7 POLR1H RBM28 SF3A3
CCAR2 FOXA2 NOL7 HIPK1 STX16 CSTF1 COMMD2 AURKA PKP4 UNC80 CRLS1 ZCCHC3 DSTYK COPS8 SLC24A1 MDP1 INTS14 POLR2J3 TMEM230 TMEM101 VTA1 NMBR SLC25A21 COPS7B SLC30A6
POLR2C NUP54 H4C12 RAD54L2 DRG2 PUM1 AP3S2 SPAG16 KDM3A GTF2H2C_2 GTF2H2C PSMF1 IKZF3 CPPED1 MED4 DNAJC24 DCDC1 PET117 KAT14 TSPAN10 NPLOC4 MRPS18C HELQ DYNLT2 HEATR5A
ERMARD MNAT1 SF3B6 FAM228B LRRC59 PPIP5K2 GIN1 HES3 TBC1D19 GTF2H2 DCP1A TMEM181 SNX17 H4C3 EIF2B4 MFF TANK NAT8 HAAO WTAP SOD2 LSG1 WDR11 H4C11 CCNL1
LONP2 DHX8 ABCC11 ARL6IP1 MRPS31 MITD1 MRPL58 TATDN3 PYURF PIGY NSL1 HERC3 IFT38 ANKS4B PSMD3 ARB2A NTSR2 RBM45 VGF TVP23B NRL GINS1 DCAF11 GCFC2 NPPB
NCOA3 HEMK2 G6PC3 POLI FRA10AC1 SCAMP5 ANKRD40 NUS1 NUP107 E2F6 AQR OGDHL GRM1 CCNC NDUFS3 KBTBD4 TOX4 RAB2B ACTR3 ZSCAN12 H4C15 H4C14 ANKRD36 ZNF23 SSBP1
SEC14L1 C4B_2 C4B RANBP2 ANKAR NDUFAF1 ALG10 SLC12A5 MRPS10 STAT1 SRRM3 ZSCAN9 THUMPD3 EFCAB13 MRPL3 EVI5 EAPP SRFBP1 DHDDS CYB5R4 SMARCD2 MRPL45 PALB2 DCTN5 CHRM4
RUSF1 SCRT2 CBFA2T2 ZNF165 ASB6 TBL3 RPL31 PMS2 AIMP2 MIA2 COMMD1 CCT4 SH2B1 MRPS33 CCDC107 TRIP4 AARS2 ZSWIM3 ACOT8 RBBP5 SCGN CCDC92B TTI2 NSA2 GFM2
DHRS4 WASHC2C SNRPC TDP2 PPP4R3B ACOT13 TRIB1 TBC1D13 SERPINA11 RSPH3 ATR SLC44A1 MRPS23 RPS3A LDAH SECISBP2L CA5A BAIAP2 FANCL UGGT1 RBM12 CPNE1 ZBTB45 RAB5IF GOT2
USP30 UCKL1 PIK3R3 ZNF843 ARSB GSTA4 TRDMT1 GORASP2 PCNA CDS2 WFDC3 DNTTIP1 ANKRD36C RPL37 PIKFYVE RAD50 KCTD5 CHD8 RNF130 BRMS1L PPARD NRSN2 FITM2 IFT57 PTPRN
C10orf88 PRICKLE4 NCOA5 FRS3 SLC25A10 P4HA1 GJA10 ALG10B RTTN MMP24 RPS15A NAA20 SAR1B MRPL39 TUFM MEMO1 CTNNB1 TOB2 MARCHF7 IQCH UQCC6 AAGAB VPS4A TMX4 RMND1
PRDX1 NRSN1 HECTD1 CCDC59 DCPH1 ZNF292 NOL11 FOXN2 ZKSCAN3 TOP3B DUSP12 UBE2Q1 DNAJC6 ZNF142 BCS1L MYH7B GSS ARHGEF12 HDAC2 ZNF3 TAF1C GFM1 STK4 TRPC4AP HSPE1-MOB4
HSPE1 HSPD1 SLC33A1 SULT1A4 SULT1A3 PSMD6 MRPL40 HIRA TMA16 SMG8 SF3B5 RETSAT VPS25 SNAP47 PGRMC2 JMJD4 TSEN15 COMMD9 NUDT15 HIBCH ERLEC1 ASB3 LOC112694756 SVOP ABCF1
NET1 CDC73 NCOA7 KLHL20 DR1 ATG16L1 TAP2 LEMD3 DHODH ATP5MC2 LOC110384692 C4A THAP5 DNAJB9 MRPS34 LATS1 EME2 EEF2K MEST INO80B FASTKD1 ZNF337 ZBTB40 DMAP1 IFT56
COQ9 CIAPIN1 RALGAPA1 BLOC1S5 UBE2Z TRAPPC6B TAF3 NDUFS7 ZNF598 TAMM41 ROMO1 OTUD7B NFS1 SORT1 SEZ6 DBI C2orf76 TIGD4 ASF1A ARFIP1 TOMM6 C17orf75 NOC3L HS3ST2 RPL38
H4C5 EXOSC4 NFE2L2 MARCHF8 COMMD4 POLDIP3 TBP SLC25A51 RBBP9 PSMB1 PA2G4 GALK2 COPS2 SURF6 SIRT4 R3HCC1 MST1 CYP20A1 CRH TAS1R1 NOL9 DNAJC25-GNG10 DNAJC25 ATP7B ALG11
MRPL38 LAMTOR5 G2E3 ABCA3 CTR9 TXNDC9 MTERF1 EIF5B CLK1 WDR70 PUM3 PSMD9 MCAT HPD CLN5 CEP120 RPS6 CITED2 ZER1 TSLIG3B RBSN PSMD11 PDE4C CFAP20 ZKSCAN8
SDHAF3 IDH3B SRP54 PARP2 YARS1 SPRY1 S100PBP RPTOR RBM18 MRRF FOXJ3 ATAD2B THOC1 HPCAL1 TRMT61B ZNG1A TTC4 TRIM74 HNRNPD H4C4 CCDC83 SLC35A3 ZNF846 TMEM222 PTPN4
NR1H3 EXOSC6 ACP2 ZC3H12D EFTUD2 CDIPT DNAAF19 SNX5 POLE4 MGME1 TOMM22 TM9SF1 RPS15 PPM1H LEMD2 FBXO38 NAGK FAM177A1 RPS20 POLG GTF2H4 DNAJC2 ZNF26 UBAP2L LTAP1
GINS3 SMIM8 NDUFA12 LRRC37A3 BIRC6 TNFRSF21 NUP153 CRBN ANKEF1 UBR4 RWDD1 OXA1L CERS6 ZNF425 ZNF398 ZNF286A SPOP PAXBP1 NGEF NABP1 COX16 U2SURP TMEM186 PMM2 TTLL4
STEAP1 SIRT1 MMADHC DDX19A PPIL3 NIF3L1 POFUT3 FANCD2 FAM149B1 ECD ZKSCAN4 UGT2A3 SLC35E2A RPL23 PRPF6 POLR2J SACK1D ADAM17 YTHDC1 TRIP11 SNRPD1 PPP1CB TRMT6 MCM8 KIZ
ERCC5 BFAR RNASEH1 ERCC6L2 HNF4A CTNNBL1 CAPRIN2 ANAPC10 ABHD12 ABCE1 PRRG2 NOSIP DHRS2 NANP HINT3 EIF2D ACIN1 AATF STAM2 MTRF1L MRPL19 CHCHD5 ZNF451 SNRPE RPL5
NCBP3 HBS1L FAM133B THOC5 PCTP OSGEP MIPOL1 FBXO33 EDC4 APEX1 PPP6R1 NFKBIA MRPL53 RIF1 REXO5 PPIL4 ERI2 ECI1 CUL9 TAB1 RPL6 MRM3 MARCHF4 GLOD4 KCNK12
ABT1 UBOX5 SPATA2 SOS1 FASTKD5 EDEM2 COPS4 SEC22B IFRD1 EEF1A1 TUT1 EXD2 CX3CL1 COIL APMAP RRN3 RMDN2 NOL10 DNAJC19 ZNF184 FRG1 DHX16 CYCS XRN2 ABI2
ZMPSTE24 VPS33A TMEM41A TAF13 SEC24A RDH14 ZSCAN26 TEX14 RUVBL1 RAD51C PRPF18 PAFAH2 NECAP2 ETV4 ZNF460 SRSF1 NEK2 CAMLG BECN1 UTP3 SCAP LDHA KNL1 KIF16B DCP1B
CHRNB2 PPP1R3C EEFSEC CRB1 BMS1 WASHC4 UQCC1 PIGU NID1 EIF3F ZNF629 TJAP1 PCID2 CUL4A USP15 TMEM208 SRARP PUM2 PGBD5 FBXL9P CALM1 ATIC TOR1AIP1 TMEM170A C2
AKR1A1 RUNDC3A CLTC TSN REPS1 DUS2 DDX28 TMEM248 NDUFS1 EEF1B2 DHX33 CDK5RAP3 SLC35F5 JRK GMCL1 CSTPP1 TTC32 STAU1 RGPD8 RGPD6 RGPD5 PTP4A2 PPP1R11 DDX27 AHCY
TNFAIP3 SULT1A1 POLR3D GTF2H3 GSPT1 EIF2B1 DPP8 AGPS PTPRS LONP1 CATSPERD TSFM TTPAL SAMD4B RTEL1 RAB18 CETN3 ARL14EP TAF11 ZNF268 YIPF2 TIMM29 SMG1 RPS3 AIP
ZNF391 THUMPD1 TEX10 SDR39U1 SRCAP RPL29 PPP2CB NXF1 METTL8 LOC730183 IST1 FOSL2 DCAF17 CMTR2 ZC3H10 SRSF6 NDUFB7 FAM162A MIX23 ZNFX1 SEC62 GID8 FNTA DIDO1 AGK
RTF2 PRADC1 NSFL1C FLOT1 CPNE4 CCT7 RRP15 ALDH3A2 TRIM52 MC1R DCLRE1B AP4B1 UBA52 SPAST SNAPC5 PPP6C METTL3 KCNH6 IFT172 HAL F7 CRNKL1 CFAP61 MMUT GADD45A
CENPQ ZNF76 SPRYD7 SEC23A RNF103 CCNDBP1 UNC50 RPF2 RNF43 NOC4L GCLC FZD5 DDX51 COA5 CNPPD1 RBM17 KPNB1 CNTRL C5 ATP6V1B2 ZNF133 USP32 PSME3 ANPEP VARS2
TOR1A ZNG1B ZKSCAN2 LNPEP HARS2 HARS1 ADSL XRCC5 TTC14 TRIAP1 SLC38A2 INO80C GEMIN2 DDX46 CAAP1 RPGRIP1L POLG2 NOB1 MBNL2 KDM4D FTO DHRS13 CWC15 ASXL1 USP42
TCTN3 SRP68 LSM2 DIAPH1 CYBA XPO5 TIMM22 TCIM POLH EPB41L5 RBMS1 PSMA6 LIN54 EXOC2 ACAD9 SMIM12 NEU4 ASXL2 WASHC5 TIMM10 NSMCE2 GOPC GOLGA1 CUEDC2 CCR7
CCNT2 SUPT7L SLC4A1AP SCAF11 OSBPL8 LAMP1 HEATR1 ILRUN DARS1 ABHD16A VPS72 SERPINA6 NKIRAS2 BRF2 PPP1R3D MTHFD2L HNRNPA1L2 FAM217B BNIP1 TMC7 NFAT5 HMGN4 HIRIP3 ATG5 ATF2
ZNF862 ZC3H6 NLRC4 MAD2L1BP ERLIN2 ZFP1 PDRG1 NUP35 IFT52 GDAP1 FASTKD2 RPL12 PSMD12 PACSIN2 LRSAM1 KRR1 GZF1 EEF1AKMT2 COX7A2 ZNF394 KDM8 DNAJC27 FYRD1 SYP POLR3B
NSUN5 KLLN H1-2 ZNF226 TPRKB TNS1 SUGT1 SRP9 NCOA4 SLC60A2 MFAP3 HPS5 GTF2H1 FAM114A2 DPH7 APOB TMEM14B SUPT3H RRM1 IL7 EIF1AD BANF1 VWA8 SH3D19 REXO4

Factor: IKZF5 (IKAROS family zinc finger 5)
